GO term: tail-anchored membrane protein insertion into ER membrane
Species: Saccharomyces cerevisiae S288C
Database: Gene Ontology annotations
Description: A process of protein insertion into the endoplasmic reticulum (ER) membrane in which a tail-anchored (TA) transmembrane protein is incorporated into an endoplasmic reticulum (ER) membrane. TA transmembrane protein, also named type II transmembrane proteins, contain a single C- terminal transmembrane region.
Identifier: GO:0071816
Synonyms: protein insertion of tail-anchored membrane proteins into ER membrane; tail-anchored membrane protein insertion into endoplasmic reticulum membrane; type II transmembrane protein insertion into ER membrane
Parent terms: is a protein insertion into ER membrane
Aspect: biological process
Evidence codes: IBA biological aspect of ancestor; IEA electronic annotation; IGI genetic interaction; IMP mutant phenotype

Genes annotated directly (3):
- GET1 (GET complex subunit GET1): involved in, IGI with GET2 PMID:18724936; IEA; IBA
- GET2 (GET complex subunit GET2): involved in, IGI with GET1 PMID:18724936; IBA
- GET3 (guanine nucleotide exchange factor GET3): involved in, IMP PMID:18724936; IBA

Genes annotated directly: involved in, IBA (4):
- EMC1 (Emc1p)
- EMC2 (Emc2p)
- EMC3 (ER membrane complex subunit EMC3)
- EMC6 (Emc6p)
